Organism: Homo sapiens
Source: Enrichr library Azimuth Cell Types 2021
Set type: marker genes of a cell type
Resource: https://azimuth.hubmapconsortium.org/

Genes (10):
NELL1, NPFFR2, RCAN2, BDNF, CA10, THEMIS, RXFP1, CRH, FGF10, TESPA1

Gene set: THEMIS+ FGF10+ Layer 5 Glutamatergic Neuron CL0000679
